GO term: regulation of DNA-templated transcription
Species: Bos taurus
Database: Gene Ontology annotations
Description: Any process that modulates the frequency, rate or extent of cellular DNA-templated transcription.
Identifier: GO:0006355
Synonyms: regulation of cellular transcription, DNA-dependent; regulation of transcription, DNA-dependent; regulation of transcription, DNA-templated
Parent terms: is a regulation of gene expression; is a regulation of RNA biosynthetic process
Regulates: regulates DNA-templated transcription
Child terms with annotated genes: regulation of transcription by galactose (1); regulation of transcription by RNA polymerase I (28); regulation of transcription by RNA polymerase II (1536); regulation of transcription by RNA polymerase III (19); regulation of DNA-templated transcription elongation (47); negative regulation of DNA-templated transcription (787); positive regulation of DNA-templated transcription (1020); carbon catabolite regulation of transcription (4); regulation of transcription by glucose (6); regulation of lncRNA transcription (2); regulation of miRNA transcription (43); regulation of mitochondrial transcription (4); regulation of DNA-templated transcription initiation (38)
Aspect: biological process
Further genes annotated only to more specific terms: 1147
Evidence codes: IBA biological aspect of ancestor; IEA electronic annotation; ISS sequence or structural similarity

Genes annotated directly (5):
- ATP1B4 (ATPase Na+/K+ transporting family member beta 4): involved in, ISS; IBA; IEA
- HMGA2 (high mobility group AT-hook 2): involved in, IEA; ISS; IBA
- MYCBP (MYC binding protein): involved in, IEA; ISS; IBA
- PERM1 (PPARGC1 and ESRR induced regulator, muscle 1): involved in, IEA; ISS; IBA
- ZNF219 (zinc finger protein 219): involved in, ISS; IBA

Genes annotated directly: involved in, IEA (1023):
ZNF584, KRABD3, MITF, DLX1, ZNF212, DBP, ZNF667, ZNF181, MAFG, ZNF496, ATF2, ZKSCAN7, ZNF76, MYRFL, OTX1, MYBL1, LOC786363, ZNF555, ZFHX3, IRX2, ESRRB, RBPJ, ZNF613, CEBPE, ZNF300,
PGR, NEUROD2, ZBTB7A, LOC618456, LOC539847, BPTF, NFYB, RFX8, IFNK, ZNF614, CDX2, HLX, BATF, ZNF10, AHDC1, TEF, CITED2, ZNF235, MIER1, SETD2, NKX2-2, MLLT10, REL, HES1, KAT2B,
HHEX, IRX4, MEF2D, NLK, DLX6, A0ABI0NUG7, ZNF554, DMRT3, ZNF746, CAMTA2, ZNF567, IRF8, DMRTB1, HES2, TBX2, PRRX1, MYCN, KDM4A, A0ABI0NLF5, NEUROD1, DNAJC2, CXXC1, ARID1B, LOC101905790, RFX1,
KAT2A, ZNF211, VDR, ZFP69, NKX6-3, HBP1, ZNF177, NR2F6, LHX9, GON4L, A0ABI0P592, FOXK1, ARID3A, LOC100851913, ZBTB4, TFDP1, SERTAD3, TBX6, EBF2, SHOX2, ZNF25, ZNF565, ZNF331, INO80, SBNO2,
ZNF772, TEAD3, ZNF35, RCOR1, ITGB3BP, RELB, MRGBP, PBX4, FOXN1, LOC789960, ZNF283, ZNF729, ISL2, ZNF286A, ZNF213, FOXI3, ZZZ3, ARX, ZNF879, HINFP, FUBP1, SMARCC1, RCOR3, TFE3, DMRTA2,
TRPS1, ATOH8, A0ABI0P230, GBX2, ESRRA, LOC100124497, ZNF814, DLX2, HMX1, ETV5, PAX6, ZNF605, HOXA7, A0ABI0P0L6, ENG, POU2AF2, KMT2A, CBFB, LOC112442214, LOC101902926, NFKB2, EBF3, HOXC11, ZNF382, ZNF226,
FOSL1, HOXD13, ZNF699, ACVR1B, DMTF1, RAX, TEAD2, MORF4L1, GTF2E2, LOC515089, A0ABI0NTY9, A0ABI0NLK7, A0ABI0NNN1, MBIP, EPAS1, GATA3, LOC132344719, TAF1D, ARID2, ANHX, ZIM2, NKX3-1, MAFK, NR4A1, RPS6KA4,
ZKSCAN2, HSF1, GATAD2B, ETV1, PKNOX1, SUB1, FOXP2, NFE2L2, SFMBT2, MEOX1, SFMBT1, FOXO3, A0ABI0NW74, F1N7M4, OTX2, UTP4, FOXC1, KHSRP, NCOR1, NR4A3, NKX2-8, MTERF3, HOXB7, DMRT2, A0AAA9T9K0,
POU4F1, GCM1, LOC100139360, LOC104970105, TRERF1, HOXD8, LOC539166, ARID3B, FOXP3, BHLHE40, TFAP2C, JARID2, NR2C1, NFKB1, PROP1, IKZF2, HOXA3, ALX3, SAP130, TP73, RXRA, ZNF397, VGLL2, DVL1, ZNF570,
CEBPD, ZNF394, ZNF793, FOXR2, A0A3Q1M2P5, LOC100847469, JUNB, CREB3L4, INSM2, HMGA1, ZNF169, SMARCA4, ZNF350, KAT7, SSX5, ZNF862, IRX1, TLE5, ZNF550, ZFP37, ZNF18, ZNF93, SMAD5, CHEK2, ZNF189,
GATA1, NR3C2, NCOA3, ZKSCAN5, RNF14, HOXA5, L3MBTL3, SMARCC2, LOC132342124, SMAD1, RFX2, TBX20, HOXC4, MLLT6, NEUROD6, F1N3X9, CARF, SMAD6, MYF6, CCAR1, DMRTA1, BARHL1, LOC784148, RECQL5, FOXH1,
HOXB8, MYF5, E2F7, LOC100139362, RUNX1T1, NRL, SPEN, STAT1, HOXC12, STAT2, OGG1, POU3F2, PATZ1, HES6, JUND, RBPJL, ZNF317, LMX1A, TERF1, PWP1, A0AAA9TT24, NFE2L3, ZNF674, HMX3, NR2F1,
SCMH1, FOXG1, LOC615112, CBFA2T2, TERF2, ZNF527, CDX4, ETS2, THRB, MIER3, KDM4B, FOXO4, ZFP28, NKX2-6, HSF2, BACH2, FOXJ3, ZNF202, ZNF628, ATF3, CREB3L1, HOXC6, ZNF154, ZKSCAN8, A0ABI0P7F9,
LOC505918, PRDM9, IRF1, LYL1, NFIX, WDR43, ZNF621, ZNF483, ZNF705A, LOC100140788, NFATC3, SPDEF, FUS, LOC100336984, SIX2, TFAP2B, ZSCAN25, NR1I2, CELSR2, STAT5B, ELK1, FOXP4, ZNF23, ZNF84, ZNF792,
A0ABI0P440, A0ABI0NL49, FOXP1, PPARA, ZNF33B, SPIC, DLX5, IRF2, ZKSCAN4, FOXE1, HMX2, ASXL1, TLE4, ESR2, PRRX2, LHX1, AIRE, NFATC2, ZNF41, NCOA1, GSX1, LOC781679, ARID4A, RXRB, LIN52,
LOC132344715, SMAD4, HOXD12, ZNF140, ZFP30, PML, ERG, PITX2, GSX2, SMARCA2, A0AAA9SIT7, AHR, FOXE3, NFIC, SOX14, NR1H2, FOXO6, SMAD2, LOC132343483, SPI1, GATAD1, NR5A2, CDX1, SOX17, ZNF250,
TLE7, ZNF268, BMAL1, KMT2B, FOXJ1, E2F5, TBXT, ZNF112, NPAS1, NR5A1, ZFHX4, ALX4, MAFA, BRDT, A0ABI0P3J6, IRX6, POU1F1, PPP1R13L, DBX1, RPS6KA5, NFE2L1, STAT5A, ZSCAN21, NR4A2, ELOA,
E2F8, NFE2, MYT1, CUX1, RARA, TBX10, ZNF703, MTA1, LHX6, OTP, FOXD4, TADA3, SPZ1, ZNF311, NR1H3, MORF4L2, PHF20L1, SPTY2D1, ZNF711, CITED4, KAT5, NFIB, HOXD10, ZNF134, ZKSCAN1,
BATF2, CITED1, PROX2, RFX7, BMAL2, ETV6, ZNF19, ERF, A0AAA9SV49, ZNF248, SRF, TBX4, FOXJ2, YEATS2, RELA, A0ABI0NNQ3, ETV2, A0AAA9SXC3, SMAD9, GATA6, SNAPC4, A0AAA9SAW6, HOXC10, FOXA3, POU2AF1,
TLE2, ESR1, FOXI2, TAF1C, LOC132344338, CTR9, A0ABI0NNN8, E2F2, PAX9, SIM1, LHX4, ZNF568, ISL1, RNF6, NPAS3, ZNF583, HOXA6, FOXC2, ELF1, FOXN2, NKX3-2, ERN2, MTA3, CREBBP, CREB1,
F1N5A5, TBX3, ATXN1L, CIITA, LOC100140695, A0ABI0P0B0, FOXF1, AGO2, HOXC9, TFEB, LRIF1, RARB, ELF3, ERC1, ZNF135, NFAT5, MIDEAS, PROX1, EGR3, MYB, ZNF214, MNX1, ZNF263, FOXQ1, ZNF75A,
NAB2, E2F4, FOSL2, SIX5, VGLL1, ZNF26, G5E651, LHX3, ZNF688, ZNF132, A0ABI0NKV7, NR2F2, TLX2, HOXC8, EMSY, CREB5, FOXL2, POU2F3, KAT8, A0ABI0NP76, LOC100139345, A0A3Q1LQF9, ZNF641, PBX1, SMAD3,
HESX1, HSF5, ZNF805, XBP1, EFEMP1, ZNF446, HOXB1, MEIS1, CREBRF, ZNF383, ZNF197, TBX22, HOXD11, HOXD9, EOMES, ZNF420, A0ABI0NKW2, ELF2, HOXB3, RFX3, RORA, BHLHE41, CREB3L3, CDCA7L, ZNF12,
ZNF74, CREM, MIXL1, HOXA13, ZNF557, RFX5, POU3F1, ZNF500, TBX1, MAF, ARNT2, NR1H4, ATF5, HOXD1, ZNF713, PTF1A, NCOA2, NEUROD4, RSF1, GTF2IRD1, A0AAA9TEK8, JDP2, TGFBRAP1, ZNF215, ZNF354A,
SPIB, NOTCH4, RBAK, ASXL2, DMRTC2, IRF6, MED15, A0AAA9T7D1, ZNF777, ZNF404, ZNF423, DLX3, ATF6, ZNF624, MIER2, LOC112441491, GCM2, HIF3A, ZNF333, SMAD7, PKNOX2, ZNF445, HOXC13, A0ABI0P484, MN1,
POU2F1, NFATC1, FOXD2, TAF4B, PDX1, BARX1, HOXC5, KAT6A, LOC132344669, G3N369, NR3C1, MAFB, JUN, THRA, ZNF689, NIF3L1, PAX5, A0ABI0NKU2, DVL2, A0ABI0NRD1, HEYL, CDC5L, TLX1, MEIS3, HNF4G,
MGA, RXRG, HNRNPK, FOXR1, ZMYND8, MSX1, ZNF24, TEAD1, MEIS2, TLE3, LOC614260, ATF6B, MED31, E2F6, KDM1A, LOC132342720, SIM2, FOXI1, LOC132344459, HOXA1, TFEC, GTF2I, ZNF782, KDM5A, POU5F1,
LHX2, A0AAA9TE47, FOXA2, LOC790009, ETS1, PAX2, ARID5B, NR1I3, DNLZ, HLF, HNF4A, A0AAA9TJU8, ZNF205, NR2C2, UNCX, SAP30BP, GATA2, MSX2, TGIF1, ZNF324, ZNF354C, CREB3, HIVEP3, HOXB5, ALX1,
ZNF260, ZNF684, MYBBP1A, FOXK2, ATF1, PAX3, G3X834, ELF5, LOC101904435, A0A3Q1NKE0, ZNF789, CREBZF, BATF3, CEACAM20, HEY1, RORB, HOXB6, MYRF, ZNF569, TP63, ZNF473, RBM15, ETV3, L3MBTL2, NKX2-1,
A0AAA9SSU7, TFAP2A, ZNF287, TBX19, NKX2-5, SIN3A, NFATC4, SCML2, GABPA, LOC524768, GBX1, ZNF398, L3MBTL1, NCOR2, ZNF599, HOXB13, PAX8, Q09YL7, RFX6, FOXO1, MYBL2, ETV3L, FOXD3, ELK3, TAF6L,
NR6A1, SIN3B, ZNF416, LOC509810, CDCA7, A0ABI0P4K0, CTCFL, ISX, LOC107131241, LOC132344677, TP53, HOXA11, SIX1, WT1, LBH, TBX15, ZNF217, EP300, LOC789996, TBX5, ZNF548, TRIP4, RUNX1, HOXA9, NOTCH1,
CBFA2T3, ZNF783, GATA4, A0ABI0P043, FOXL1, ESX1, HOXB4, HOXD4, TFAP2D, RBM15B, ESRRG, FOXL3, SAP25, ZNF541, HELT, FEV, HEY2, NELFE, PAX1, SUPT4H1, BSX, MYOG, FOXF2, MEOX2, LOC132344667,
MTA2, NKX1-2, EHF, PITX1, KDM4C, RCOR2, YEATS4, NOTCH3, F1MNS7, ZNF274, ZNF227, ABT1, ZNF184, SOX1, HOXB2, A0ABI0NNP9, CNOT3, F1ME68, TBR1, ZNF79, EBF1, CNOT2, LOC132342110, TAF4, LOC787812,
LOC100848077, ELF4, LOC100847180, POU4F3, EWSR1, ZNF596, MYT1L, ZFP1, DMRT1, EBF4, MAFF, FZD7, RAX2, LMX1B, ZNF582, CTCF, SP1, TLX3, POU4F2, ETV4, IKZF1, RUNX3, DRGX, PITX3, NR1D2,
VAX2, NR1D1, A0AAA9SKG6, LOC787858, NKX1-1, LBX1, IKZF4, SHOX, MSL3, SIX4, ZNF566, NOTCH2, PAX4, LOC112445146, LRRFIP1, FOSB, POU6F1, CEBPA, PHOX2A, TFAP2E, EMX1, ZNF266, ZNF470, LOC787554, RARG,
AHRR, RB1, CREB3L2, MYCL, HIRA, NKX6-1, MEF2B, JADE1, GTF2H3, F1MH28, GATAD2A, POU3F4, EN1, A0ABI0NMN4, IRX5, BARHL2, GLI3, NFILZ, LOC618409, POU2AF3, EVX1, LOC508131, BRPF1, PPARD, DMBX1,
SETD7, ZNF3, ZNF282, ASXL3, POU3F3, FOXB2, EN2, IRF9, CLOCK, HOXB9, VAX1, GSC2, TEAD4, ZNF419, PHOX2B, VGLL4, SGF29, RERE, CUX2, LOC783540, HIF1A, PBX3, ZNF316, OLIG2, ZNF829,
NR2E1, A0ABI0NMV7, HES4, LOC785568, A0ABI0NV95, NKX2-4, HSF4, HOXD3, ZNF7, ELK4, RNF40, MTERF4, ATXN1, STAT6, ACVRL1, POU6F2, ZNF2, A0ABI0P4E3, MKX, IRF3, HES7, FOXB1, SUFU, HOXA4, FLI1,
ATF7, TFDP2, SOX21, SMARCA5, HOXA2, LOC100140915, ARID1A, GATA5, SLC2A4RG, ZNF454, ZFHX2, TAF15, ZFY, IRF4, NPAS2, ST18, KAT6B, ZNF585A, ARNT, KMT2C, DBX2, HES5, IRX3, TBX21, CEBPG,
LOC536229, ZBTB48, MYSM1, TGIF2, RORC, ASCC2, LHX8, ZNF81, LOC785630, ATOH7, SOHLH2, IRF5, ERFL, ZFP90, E2F3, ZNF677, ZNF175, GSC, NR2E3, ARID4B, AR, A0ABI0NLR6, LOC101902838, EMX2, VGLL3,
NKX2-3, HOXA10, EVX2, TLE6, RUNX2, NAB1, E2F1, LRRFIP2, TBX18, CASZ1, ZNF461, ARID3C, MBTD1, ZNF182, NANOG, LOC618289, ZNF34, HDAC10, IRF7, NFIA, ZNF516, POU2F2, ZNF436

Genes annotated directly: involved in, IBA (57):
- A0A3Q1MFN8
- ACTR8 (actin related protein 8)
- AFF2 (ALF transcription elongation factor 2)
- AFF3 (ALF transcription elongation factor 3)
- APBB2 (amyloid beta precursor protein binding family B member 2)
- ASH1L (ASH1 like histone lysine methyltransferase)
- ATF7IP (activating transcription factor 7 interacting protein)
- BRCA2 (BRCA2 DNA repair associated)
- BRD2 (bromodomain containing 2)
- BRD3 (bromodomain containing 3)
- CARM1 (coactivator associated arginine methyltransferase 1)
- DAXX (death domain associated protein)
- F1MBT9
- FEZF2 (FEZ family zinc finger 2)
- GPBP1 (GC-rich promoter binding protein 1)
- HCFC2 (host cell factor C2)
- KMT2E (lysine methyltransferase 2E (inactive))
- LOC132344128 (zinc finger protein 322-like)
- MLF1 (myeloid leukemia factor 1)
- MLF2 (myeloid leukemia factor 2)
- MZF1 (myeloid zinc finger 1)
- NFXL1 (nuclear transcription factor, X-box binding like 1)
- NSD2 (nuclear receptor binding SET domain protein 2)
- PBXIP1 (PBX homeobox interacting protein 1)
- PLAG1 (PLAG1 zinc finger)
- POGZ (pogo transposable element derived with ZNF domain)
- PRMT5 (protein arginine methyltransferase 5)
- PRMT6 (protein arginine methyltransferase 6)
- PRMT7 (protein arginine methyltransferase 7)
- PRMT8 (protein arginine methyltransferase 8)
- PSPC1 (paraspeckle component 1)
- RBBP7 (RB binding protein 7, chromatin remodeling factor)
- SAP30 (Sin3A associated protein 30)
- SAP30L (SAP30 like)
- SCRT1 (scratch family transcriptional repressor 1)
- SCRT2 (scratch family transcriptional repressor 2)
- SETD5 (SET domain containing 5)
- SFPQ (splicing factor proline and glutamine rich)
- SNAI2 (snail family transcriptional repressor 2)
- SPIN1 (spindlin 1)
- SPIN2 (spindlin family, member 2)
- TESMIN (testis expressed metallothionein like protein)
- WWC1 (WW and C2 domain containing 1)
- WWC2 (WW and C2 domain containing 2)
- ZBTB11 (zinc finger and BTB domain containing 11)
- ZNF142 (zinc finger protein 142)
- ZNF143 (zinc finger protein 143)
- ZNF280B (zinc finger protein 280B)
- ZNF280C (zinc finger protein 280C)
- ZNF335 (zinc finger protein 335)
- ZNF341 (zinc finger protein 341)
- ZNF407 (zinc finger protein 407)
- ZNF462 (zinc finger protein 462)
- ZNF502 (zinc finger protein 502)
- ZNF507 (zinc finger protein 507)
- ZNF513 (zinc finger protein 513)
- ZUP1 (zinc finger containing ubiquitin peptidase 1)

Genes annotated directly: involved in, IEA; IBA (14):
FOXN3, LOC787287, ZFX, FOXM1, TCFL5, CREBL2, SBNO1, ZNF157, VSX1, NFIL3, FOXN4, RBBP4, CCAR2, ZNF114

Genes annotated directly: involved in, IEA; ISS (11):
- PPARG (peroxisome proliferator activated receptor gamma)
- MYOD1 (myogenic differentiation 1)
- CRX (cone-rod homeobox)
- BACH1 (BTB domain and CNC homolog 1)
- DDIT3 (DNA damage inducible transcript 3)
- MYC (MYC proto-oncogene, bHLH transcription factor)
- STAT3 (signal transducer and activator of transcription 3)
- NFYA (nuclear transcription factor Y subunit alpha)
- ATF4 (activating transcription factor 4)
- FOS (Fos proto-oncogene, AP-1 transcription factor subunit)
- CEBPB (CCAAT enhancer binding protein beta)

Genes annotated directly: involved in, ISS (7):
SRRT HINT1 UBE2L3 RNF20 THAP1 PDLIM1 PPARGC1A

Genes annotated directly: involved in, IBA; IEA (8):
AEBP1, HCFC1, ING4, KDM5B, KDM5C, NSD1, TAF5L, ZBTB38

Genes annotated directly: involved in, ISS; IEA (4):
TERF2IP, USP13, HP1BP3, TCIM
